Organism: Homo sapiens
Source: Harmonizome dataset DisGeNET Gene-Disease Associations
Set type: disease
Association: gene-disease associations curated from genetic association studies
Measurement: genetic association by data aggregation from genome-wide association and other genetic association studies

Genes (10):
- AIP (AHR interacting HSP90 co-chaperone)
- AKT1 (AKT serine/threonine kinase 1)
- GPR101 (G protein-coupled receptor 101)
- GRIN3A (glutamate ionotropic receptor NMDA type subunit 3A)
- MAPT (microtubule associated protein tau)
- NPR2 (natriuretic peptide receptor 2)
- PIK3CA (phosphatidylinositol-4,5-bisphosphate 3-kinase catalytic subunit alpha)
- PTEN (phosphatase and tensin homolog)
- TSC1 (TSC complex subunit 1)
- TSC2 (TSC complex subunit 2)

Gene list: Congenital Macrodactylia
Link: https://www.disgenet.org/browser/0/1/0/C0265552
